# AP-1 adaptor complex binding

Organism: Danio rerio
Source: Gene Ontology annotations
Aspect: molecular function
Evidence codes: IBA biological aspect of ancestor; IEA electronic annotation

Binding to an AP-1 adaptor complex. The AP-1 adaptor complex is a heterotetrameric AP-type membrane coat adaptor complex that consists of beta1, gamma, mu1 and sigma1 subunits and links clathrin to the membrane surface of a vesicle. In at least humans, the AP-1 complex can be heterogeneric due to the existence of multiple subunit isoforms encoded by different genes (gamma1 and gamma2, mu1A and mu1B, and sigma1A, sigma1B and sigma1C).

Genes annotated directly (1):
- ap1ar (adaptor related protein complex 1 associated regulatory protein): enables, IEA; IBA

Identifier: GO:0035650
Parent terms: is a protein-containing complex binding
